Organism: Rattus norvegicus
Source: Rat Genome Database disease ontology annotations
Evidence codes: ISO sequence orthology

Genes annotated directly (1):
- Astl (astacin like metalloendopeptidase): ISO from ClinVar; ISO from OMIM

Disease: oocyte/zygote/embryo maturation arrest 11
An oocyte/zygote/embryo maturation arrest that is characterized by reduced or absent fertility and poor embryonic outcomes with assisted reproductive technology and that has material basis in homozygous mutation in the ASTL gene on chromosome 2q11.2.
Identifier: DOID:0061313
Synonyms: oocyte maturation defect 11; OOMD11; OZEMA11
Parent terms: is a autosomal recessive disease; is a oocyte/zygote/embryo maturation arrest; is a Female Infertility
